congenital stationary night blindness autosomal dominant 3
Mus musculus, Alliance of Genome Resources disease annotations

A congenital stationary night blindness characterized by autosomal dominant inheritance that has material basis in heterozygous mutation in the GNAT1 gene on chromosome 3p21.

Identifier: DOID:0110715
Synonyms: CSNBAD3; Nougaret type congenital stationary night blindness
Parent terms: is a congenital stationary night blindness; is a autosomal dominant disease
Evidence codes: IEA electronic annotation

Associated genes (1):
- Gnat1 (G protein subunit alpha transducin 1): implicated via orthology, IEA based on GNAT1 (Hsa)
